Organism: Gallus gallus
Source: Gene Ontology annotations
Aspect: biological process
Evidence codes: IBA biological aspect of ancestor; IEA electronic annotation

Genes annotated directly (3):
- KIF18B (kinesin family member 18B): involved in, IBA
- KIF18A (kinesin family member 18A): involved in, IBA
- CENPE (centromere protein E): involved in, IEA

GO term: mitotic chromosome movement towards spindle pole
The cell cycle process in which the directed movement of chromosomes from the center of the spindle towards the spindle poles occurs. This mediates by the shortening of microtubules attached to the chromosomes, during mitosis.
Identifier: GO:0007079
Synonyms: chromosome migration to spindle pole during mitosis; chromosome movement towards spindle pole during mitosis; mitotic chromosome movement to spindle pole; mitotic sister chromosome movement towards spindle pole; sister chromosome movement towards spindle pole during mitosis
Parent terms: is a chromosome movement towards spindle pole; is a mitotic cell cycle process; part of mitotic sister chromatid segregation
